Transcription factor: ZFP90 (ZFP90 zinc finger protein)
Species: Homo sapiens
Database: TFLink, small- and large-scale evidence

Targets (2):
IL2, IFNG
